Gene list: H2AFV
Species: Homo sapiens
Database: Harmonizome dataset Pathway Commons Protein-Protein Interactions
Description: H2A histone family, member V. Histones are basic nuclear proteins that are responsible for the nucleosome structure of the chromosomal fiber in eukaryotes. Nucleosomes consist of approximately 146 bp of DNA wrapped around a histone octamer composed of pairs of each of the four core histones (H2A, H2B, H3, and H4). The chromatin fiber is further compacted through the interaction of a linker histone, H1, with the DNA between the nucleosomes to form higher order chromatin structures. This gene encodes a member of the histone H2A family. Several transcript variants encoding different isoforms, have been identified for this gene. [provided by RefSeq, Jul 2008] (NCBI Entrez Gene Database, 94239)
Link: http://www.ncbi.nlm.nih.gov/gene/94239
Set type: interacting protein
Association: protein-protein associations from low-throughput or high-throughput protein-protein interaction data
Measurement: association by data aggregation

Genes (759):
COPB1, PRDX4, TTLL12, HK2, PI4KA, CLIC5, NDUFS3, AFDN, STIP1, HNRNPH3, PRH2, CELF2, VPS35, PPP2CA, CBX3, HSPA1B, HSPA7, AKR1C1, APOBEC3C, RPS16, DGAT2L7P, TPM3, PSMD11, EEF1A1, PSMB2,
EMG1, BCKDHA, XPO1, ATP1A2, SEC24B, PRDX2, IGF2BP3, RPS6, NINL, PDCD5, CLTCL1, RPL35, KBTBD6, DAP3, EEF2, NAPA, RPL37A, HSPG2, SNRPD3, HNRNPA0, CCT4, RPL7, RALY, SNRPB, RSL1D1,
PDHB, PDXK, COPE, MYL4, FKBP9, RPL14, DDX47, LYAR, TRNT1, ALYREF, CPNE1, LLGL1, HNRNPA1, MRPS28, NUCLEOLIN, ZC3H4, IGF2R, SRI, ARPC3, KRT6C, HSPA1L, SSB, HEXA, H2BC12L, PKM,
MPP2, ATG7, HAT1, AGL, EIF5B, NAP1L1, GNL3, VCL, KANK2, KRT71, FASN, NECAP2, TAF15, RPL27, BAG6, PTBP1, FN1, TOP1, HSD17B10, PCBP1, HNRNPC, PRKAA1, EXOSC4, PPP1CC, KYAT3,
SUPT5H, RPL4, RPS17, EIF3K, EEF1B2, PAFAH1B2, GABARAP, DDX17, TRIM28, HSPA4, VPS28, FMN1, TXN, ACACA, YWHAE, GART, U2AF2, TARS1, CSNK2B, ATP5F1B, SF3B3, ATG4B, C8orf33, HP1BP3, CAPZB,
RAB11B, EEF1G, LGMN, RO60, PPP2R1A, PLRG1, EEF1A2, RPS8, KPNA2, PPP2R2B, KEAP1, RAB10, CSNK2A1, HSDL2, RCBTB1, HNRNPDL, SNRNP70, RPL10, STXBP3, HNRNPA2B1, SEC23A, FEN1, SRSF1, MORF4L2, YAE1,
SEPTIN2, HNRNPH1, FDFT1, FNIP1, PSMC4, RAB5C, GMPS, SNU13, CAND1, SPTBN1, CORO1B, FUS, HNRNPM, COXFA4, TUBB6, SEC61B, SDHA, CLNS1A, AARS1, CKAP5, MCM3, TPI1, XRN2, AMPD1, HSP90B1,
SSBP1, TCP1, MDN1, H2BC11, SIRT7, NLN, ACTN4, RBM12, ALDH1B1, RPS9, NEDD8, H4C6, TMEM160, ZC3HAV1L, WBP2, SERBP1, TSR2, RPL19, GPC4, YBX3, EIF4A1, RPS23, AIMP2, SCRIB, RPS10,
PSMD13, TLN1, RPLP2, TIMM50, SSH1, CALR, KRT18, DDB1, STX4, LCP1, RPL22, CAP1, LSM12, NXF1, KRT14, GPC6, RSU1, UBA6, VAPA, RPL11, HNRNPF, MCM2, ALDOA, EXOSC1, PFKL,
RPL3, MRTO4, HNRNPK, ZW10, PSMA5, FLNA, ECPAS, GMPPA, RAB35, INTS1, LASP1, HSPA5, POLR1A, RPS2, HSPH1, ATP5F1C, ARPC4, NUDT21, HSP90AA2P, RPS7, NAT10, MSN, LGALS1, H2AC1, TUBA1C,
ESYT1, GAR1, RPN1, KIDINS220, H2BC3, TKT, DDX21, RPL10L, RPL5, EWSR1, HSP90AA1, H2BC7, ACTR3, NOP58, CUL3, RPS14, DHX57, NDUFV2, AHCY, PSMA2, KRT31, SSR4, H2BC21, PDAP1, FTSJ3,
BAG4, TEX10, SRSF10, TTC9C, PRMT1, H2AC4, UBC, ERLIN2, UBD, RPS15, YWHAG, QKI, SEPTIN9, NOP2, BZW2, HSPE1, MRPS6, LDHB, KRT13, VPS26A, ESYT2, EIF5A, RPS3, MTHFD1, HNRNPAB,
FLNB, RNMT, OLA1, PSMB5, DNAJB1, RPL27A, LGALS3BP, CPSF7, POLR1C, DNAJC10, COMT, XPNPEP1, EIF2S3, RRP1, ANXA2, SLC25A6, SRSF3, IPO5, TUT4, SLC25A1, SND1, HSPD1, RPLP1, PRKACA, RBM39,
LDHA, DIAPH1, DDX5, NAA15, RTRAF, SLC25A3, NACA, C9orf78, VASP, ACOT13, MAP4, PA2G4, PSME3, MDH2, HACD3, FLCN, PRPF19, ACTBL2, PTGES3, NDUFA5, PCNA, EPB41, YBX1, RBM28, RPA1,
HNRNPD, CBR3, CTSA, ARHGEF1, DUT, FAT1, SMCHD1, DAZAP1, RPL8, SDHB, MYL12B, TUBB4B, FAU, PRDX6, DTNA, RPL7A, SMAP2, SFPQ, CLIC2, EIF3B, PABPC4, DDX3X, SUMO2, NPM1, CCT2,
ARL2, NUP155, SLK, VIM, SF3B1, MYH9, RPS13, SRSF9, IDI1, RPS18, ARF6, TUBG1, NARS1, SLC3A2, ACP2, PGK1, SEC24C, TSR1, UNC80, PRKCI, MPP1, RAB3GAP2, MTREX, MYL6, PSMG1,
CHAF1A, ABCF1, ILK, CPSF1, MATR3, FBL, RCN2, SQSTM1, EIF4H, EXOSC2, RNH1, CTPS1, EPN1, SRRM2, ITGAV, TUBA4A, GNAI3, UBE2N, APP, NIPSNAP2, HMGB2, KPNA4, SRSF5, AP2M1, PRKCB,
RPL31, HSPA8, PSMB1, DAB2, KRT2, NIP7, ALB, ANP32B, SMARCA4, PRKAG1, PUF60, AHNAK, NCOA7, ARG1, ITGB1, POLR2C, NCBP1, KRT9, CPSF6, EIF6, RPL30, SIPA1, TUFM, GABARAPL2, ACTB,
IPO4, RAC1, KHSRP, RPL29, TK1, ANXA1, GRWD1, HMGA1, NIPSNAP1, BROX, HADHA, TUBB2A, EXOSC9, BARD1, RAP1B, GTF2I, TUBB, CNOT1, YWHAQ, KRT24, MRPL13, HPRT1, SNRPA, PPP1CA, CSTB,
ZBED4, NUBP2, MYBBP1A, PFN1, DSP, TFRC, SEC24A, MIF, HNRNPH2, PABPC1, HNRNPL, GTPBP4, ITGA4, SNRPG, PICALM, FSCN1, HSPA9, TEFM, PRPF6, WDR77, SMARCB1, NUP205, DNAJA1, YTHDC2, UBE2M,
NUP210, TIAL1, RPS26, CORO1C, MOV10, RPS15A, RPL23A, BMP2K, IMPDH2, CNN3, CLTB, SPTAN1, IARS1, TFAM, H1-2, TPR, ACLY, HMGB1, MAPRE1, KARS1, RPL7L1, RBMXL2, G3BP1, SET, FLOT1,
H1-0, H3-4, NKRF, STBD1, SNRPD2, C1QBP, CUL4A, HSPA6, AP2B1, SF1, EIF5, HNRNPA3, TNRC6B, RRS1, BCAS2, RBBP4, COA6, SNRPE, RPL26L1, USP15, PSMA6, GLUD1, KCNH2, HERC4, BRIX1,
QARS, HSP90AB1, SNRNP200, KPNB1, TRAP1, RPL10A, PSMB3, ATG3, RPL24, RPF2, SNAP23, PRDX1, SNRPD1, ENO2, PDLIM5, C2orf69, RPL6, RCC1, LARP1, KRT1, DDX27, PELP1, ATP5F1A, NHP2, TRA2A,
MACF1, ST13, PPA1, EXOSC10, GSTP1, KRT5, GSTK1, RAB7A, CHD4, SF3A3, GDI2, SUB1, NDUFA2, ZNF510, ALDH3A2, HNRNPR, XRCC6, RANBP6, KRT16, POGZ, SNRPC, ENO1, PSMG2, DDX18, POFUT2,
PFKP, RPS4X, EPS15, PHB1, SRP14, IQGAP1, DKC1, RPL13A, FH, IGF2BP1, PRDX3, CLTC, VCP, MRPS34, C18orf32, PDIA6, PSMC6, RPL18, FERMT3, U2AF1, CHD3, PRKCZ, DIMT1, EFTUD2, CAD,
SRSF7, PGAM5, STON2, HSD17B4, RPA2, STOM, CACYBP, PWP1, GSTO1, AP2A1, DNAAF4, TUBB1, LRBA, RPL23, RPS5, SEC23B, LRRC59, PHGDH, ILF2, YTHDF2, AIFM1, GLRX3, MSH6, NUDT16L1, H1-10,
GRSF1, RPS24, H1-5, RAP2B, PPID, MRGBP, NEK9, PPIA, KRT10, CBS, YES1, RBM14, IGF2BP2, RPLP0, G6PD, PLOD1, RUVBL2, ADNP2, NDUFA9, PRKDC, PDCD10, RPL13, HLA-B, PRPF4, NUDT1,
KRT75, NSMAF, FLOT2, TIA1, GFAP, SLC25A5, U2SURP, CCT5, USP39, RPL21, ELAVL1, MYH10, CNN2, GAPDH, RAE1, ADNP, YWHAH, LSM2, PRPS2, NUP88, TGM2, TBC1D15, YWHAB, MORF4L1, HNRNPU,
RPS20, CBX1, YWHAZ, SAR1A, CBX5, RPS25, RFC5, SYNCRIP, CUL4B, UBA52, MCM6, H2BC13, FARSB, CCDC148, MRPS23, CHAF1B, RPL18A, DHX15, PCBD1, ILF3, THOC6, GALE, RPL36, CFL1, PAICS,
RCC2, ZYX, CAPZA1, DDX24, CHAMP1, ITGA5, DDX1, RPL15, H2AC7, WDFY3, AP2A2, KPNA3, DDX6, TFG, UBE2L3, BAG2, NEDD4, RPL28, CKB, SEC22B, NAPG, CDC5L, RTCB, XRCC5, DHX30,
PRMT5, RPL12, HDAC1, GLA, DHX9, HADHB, ATP6V1B2, EIF3F, DLD
